Curated Gene Ontology annotations of one organism
Evidence codes: IDA direct assay

carboxylic ester hydrolase activity (molecular function, GO:0052689)
- A6BL27 (Peptidase S9 prolyl oligopeptidase catalytic domain-containing protein): enables, IDA PMID:17584461

Organism: Ideonella sp. FERM BP-08660
